Organism: Schizosaccharomyces pombe
Source: PomBase single-locus phenotype annotations

Genes whose perturbation gives this phenotype (4):
- bgs3 (cell wall 1,3-beta-glucan synthase catalytic subunit Bgs3): bgs3-1 (amino_acid_mutation, Not assayed or wild type, Substance quantification) PMID:42786154
- gas1 (1,3-beta-glucanosyltransferase Gas1): gas1delta (deletion, Substance quantification) PMID:21124977
- gas2 (1,3-beta-glucanosyltransferase Gas2): gas2delta (deletion, Substance quantification) PMID:21124977
- ghs2 (glucosidase): ghs2-2 (amino_acid_mutation, Not assayed or wild type, Substance quantification) PMID:42786154

Phenotype: decreased cell wall (1->6)-beta-D-glucan level
A cell phenotype observed in the vegetative growth phase of the life cycle in which the amount of (1->6)-beta-D-glucan measured in the cell wall is lower than normal.
Identifier: FYPO:0005158
Synonyms: decreased cell wall (1->6)-beta-D-glucan level during vegetative growth; reduced cell wall (1->6)-beta-D-glucan level
Parent terms: is a decreased cell wall beta-glucan level; is a decreased cell wall galactomannan level
